Structure: palatoglossus
Species: Mus musculus
Database: Alliance of Genome Resources curated wild-type expression
Identifier: EMAPA:18278
Parent terms: is a palatal muscle; part of tongue extrinsic muscle
Aspect: anatomical structure

Genes expressed here (11):
- Fgfr1 (fibroblast growth factor receptor 1): (TS24, RNA in situ) PMID:31613912
- Tmem14c (transmembrane protein 14C): (TS23, RNA in situ) PMID:21267068
- Fgfr4 (fibroblast growth factor receptor 4): (TS24, RNA in situ) PMID:31613912
- Etv4 (ets variant 4): (TS26, RNA in situ) PMID:31613912; (TS24, RNA in situ) PMID:31613912; 1 more
- Pygm (muscle glycogen phosphorylase): (TS23, RNA in situ) PMID:21267068
- Etv5 (ets variant 5): (TS26, RNA in situ) PMID:31613912; (TS24, RNA in situ) PMID:31613912; 1 more
- Ctnnb1 (catenin beta 1): (TS24, immunohistochemistry) PMID:31613912; (TS22, immunohistochemistry) PMID:31613912; 1 more
- Gli1 (GLI-Kruppel family member GLI1): (TS26, knock-in reporter) PMID:31613912; (TS24, knock-in reporter) PMID:31613912; 4 more
- Fgfr3 (fibroblast growth factor receptor 3): (TS24, RNA in situ) PMID:31613912
- Axin2 (axin 2): (TS26, knock-in reporter) PMID:31613912; (TS24, RNA in situ) PMID:31613912; 4 more
- Fgfr2 (fibroblast growth factor receptor 2): (TS24, RNA in situ) PMID:31613912
